Relations of Homo sapiens EID2 in curated interaction databases, through Pathway Commons

EID2 interacts with BCL2L10 (BioGRID) [PMID 33961781]; EID2B (IntAct/HPRD) [PMID 15970276]; EID3 (BioGRID) [PMID 15970276]; EP300 (BioGRID/HPRD) [PMID 14585496]; FBXO21 (BioGRID) [PMID 26631746]; HDAC1 (HPRD) [PMID 12586827]; HDAC2 (BioGRID/HPRD) [PMID 12586827]; KERA (IntAct/BioGRID) [PMID 28514442, 33961781]; LINC00839 (BioGRID) [PMID 30631154]; MAGEA1 (IntAct/BioGRID) [PMID 21364888]; MAGEB1 (BioGRID) [PMID 21364888]; MAGEC2 (BioGRID) [PMID 21364888]; MAGED2 (BioGRID) [PMID 21364888]; MAGEE1 (IntAct/BioGRID) [PMID 28514442, 33961781]; MAGEF1 (IntAct/BioGRID) [PMID 21364888]; MAGEH1 (BioGRID) [PMID 21364888]; NDN (IntAct/BioGRID) [PMID 21364888]; SMAD2 (BioGRID/HPRD) [PMID 14612439]; SMAD3 (BioGRID/HPRD) [PMID 14612439]; SMAD4 (BioGRID/HPRD) [PMID 14612439]; SPG11 (IntAct); XPO1 (BioGRID) [PMID 26673895].